Organism: Caenorhabditis elegans
Source: Alliance of Genome Resources disease annotations
Evidence codes: IEA electronic annotation

Associated genes (1):
- mrps-18C (Large ribosomal subunit protein uL3m): implicated via orthology, IEA based on MRPL3 (Hsa)

Disease: combined oxidative phosphorylation deficiency 9
A combined oxidative phosphorylation deficiency that has material basis in homozygous or compound heterozygous mutation in the MRPL3 gene on chromosome 3q22.1.
Identifier: DOID:0111472
Synonyms: COMBINED OXIDATIVE PHOSPHORYLATION DEFECT TYPE 9; COXPD9; MRPL3-RELATED CONDITION
Parent terms: is a autosomal recessive disease; is a combined oxidative phosphorylation deficiency
